NAD transport
Candida tropicalis MYA-3404, Gene Ontology annotations

The directed movement of nicotinamide adenine dinucleotide into, out of or within a cell, or between cells, by means of some agent such as a transporter or pore; transport may be of either the oxidized form, NAD, or the reduced form, NADH.

Identifier: GO:0043132
Synonyms: NAD (oxidized) transport; NAD (reduced) transport; NADH transport; nicotinamide adenine dinucleotide transport; oxidized NAD transport; oxidized nicotinamide adenine dinucleotide transport
Parent terms: is a adenine nucleotide transport
Aspect: biological process
Evidence codes: IEA electronic annotation

Genes annotated directly (1):
- TNA1 (Tna1p): acts upstream of or within, IEA
